Organism: Homo sapiens
Source: Human Phenotype Ontology gene annotations

Genes with this phenotype in their diseases (1):
- SLC2A2 (solute carrier family 2 member 2): Fanconi-Bickel syndrome (ORPHA:2088, very frequent)

Phenotype: Galactose intolerance
Identifier: HP:0004919
Parent terms: is a Impairment of galactose metabolism
